Organism: Rattus norvegicus
Source: Reactome, Enrichment Map gene sets
Note: members projected from human orthologs

Genes (16):
- Tpst2 (tyrosylprotein sulfotransferase 2)
- Sult6b1 (sulfotransferase family 6B member 1)
- Sult2a6 (sulfotransferase family 2A, dehydroepiandrosterone (DHEA)-preferring, member 6)
- Sult4a1 (sulfotransferase family 4A, member 1)
- Sult2b1 (sulfotransferase family 2B member 1)
- Sult1b1 (sulfotransferase family 1B member 1)
- Sult1e1 (sulfotransferase family 1E member 1)
- Tpst1 (tyrosylprotein sulfotransferase 1)
- Podxl2 (podocalyxin-like 2)
- Bpnt2 (3'(2'), 5'-bisphosphate nucleotidase 2)
- Bpnt1 (3'(2'), 5'-bisphosphate nucleotidase 1)
- Sult2a1 (sulfotransferase family 2A member 1)
- Abhd14b (abhydrolase domain containing 14b)
- Sult1c2 (sulfotransferase family 1C member 2)
- Sult1a1 (sulfotransferase family 1A member 1)
- Sult2a2 (sulfotransferase family 2A, dehydroepiandrosterone (DHEA)-preferring, member 2)

Pathway: Cytosolic sulfonation of small molecules
Identifier: 10184445
